Transcription factor: ZNF696 (zinc finger protein 696)
Species: Homo sapiens
Database: ChEA3 tissue library, adipose
Content: genes co-expressed with the factor in samples of this tissue

Co-expressed genes (300):
BORCS8-MEF2B, PMS2P4, TMT1B, MVB12B, MTCO1P53, ACP4, RPL37AP1, RP11-1074O12.1, RPL5P22, RP11-162A23.5, RP11-349N19.2, RHOQP2, RP11-114M5.1, ADIPOR1P2, CTD-3148I10.9, AC104389.2, VPS26BP1, RBMS2P1, KLF1, AC006486.9, AC104389.1, RP1-179P9.3, HNRNPA3P3, ALKBH4, SYN1,
CCDC83, CTD-2647E9.1, ARVCF, GYPB, XKR5, SPATA22, FEZF2, CDKN2D, GYPE, H2BC7, CTD-2349B8.1, OLA1P2, RP11-545A16.3, TIGD6, ADGRG5, CCDC28B, PTPRCAP, TAF1A, S1PR4, ZNF473, HMGN2P46, PUS7, YDJC, SNX29P2, RP11-104C4.6,
MIOS, PVRIG, FAAP24, ZNF777, LCN15, RP11-192H23.4, PAQR4, H2BC15, ANKRD54, DEDD2, HBG1, HBD, ZSCAN12, MSH5, ADAMTSL5, ZNF830, AC093838.4, GLB1L, ZXDA, RNASEH2A, PLEKHH3, RTEL1, SP140L, RP11-677N16.1, TOP6BL,
PHLDB3, ZNF726, ZNF212, LIPT1, DIPK1B, TYW2, SHARPIN, MLLT3, RRP7A, TXNL4A, WDR62, RP11-1070B7.3, CLYBL, RNLS, RPL30P14, NDUFAF6, TRIM58, NAF1, KIAA1549, GPAA1P2, GMPR, NPHP1, TAFAZZIN, DCK, CHAF1A,
AC240274.1, ZNF169, DRAXIN, SIRT3, TXNRD3, H2AX, RCOR1, H4C5, SPRY3, AMACR, MRM2, AREG, TZMP1, PPP6R2, A1BG, NPIPA8, TSPOAP1, DNAAF1, GTF2H1, RHOXF2B, WDR13, EEF2KMT, ARHGEF39, CPAP, HCCS,
VPS9D1, PTGER2, DOK1, TFIP11, ATP4A, PNO1, ADCK2, PLAGL2, TTR, PHOSPHO1, NOG, C15orf61, USP28, RP5-862P8.2, MED11, RP11-382A20.3, FKBP3, ZNF512B, ZC2HC1C, LGI2, DNAJA4, H2BC18, ST3GAL3, TREM1, POC1B-GALNT4,
SSH3, NANOG, BCL7B, LINS1, RANGRF, TOP3A, TEKT4P2, GRAMD4P3, GMIP, BTRC, LSM7, PTGES2, FAM221A, RHD, USP20, BRF1, PLA2G4E, WDR90, ATCAY, CLN8, B4GALT7, DCUN1D1, RAB35, DDX51, DHX58,
LRP8, PLGRKT, GCDH, H3C10, MRPL22, TVP23C, DNAJC17, RNF31, HSD3BP5, APBB1, AKR1A1, PGM2L1, WBP1, PLEKHJ1, ABAT, EVA1B, RPIA, COG8, WDR73, FAM117A, TNPO2, RAB5A, NBPF26, RETREG3, ALDH16A1,
ELP4, TRIM27, NBPF15, RNF166, PLEKHA6, GFER, TRNAU1AP, BMAL1, SNCA, AAR2, DPH5, EIF2S2P4, KCND2, PALM2AKAP2, RFWD3, SLC52A2, LRPAP1, ECI1, ARSA, ZNF717, SLMAP, LEO1, B9D2, C12orf57, ARID3B,
TMEM165, FAM219A, AXIN2, DCUN1D5, CARM1, TBC1D31, RTTN, ANAPC2, JMJD6, ZNF850, ANAPC7, XPNPEP2, DNASE1L1, ASMTL, SLC36A4, POMT1, TMEM220, SIRAL1, SUFU, ATXN7L1, WDR37, NOMO3, RGS10, DCAF12, SDE2,
PRELID3B, CYTH2, BRD1, IKZF4, MRTO4, ARFIP2, MFHAS1, AGPAT4, PDCL, TATDN1, AAGAB, CDH12, H2BC6, FASTK, MSRB1, YY1, RUNDC1, PHACTR1, PRMT7, SETD6, CERK, DARS2, MKRN1, PSENEN, SLF2,
ZNF767P, EXOSC8, UXS1, CDKAL1, BRAT1, SLC35B1, USP37, IDH3G, NOP9, COX18, NISCH, BCAR1, H3C15, H3C14, HS3ST1, SMG1P4, REPS1, RNF20, TMEM107, NPRL3, RP11-1212A22.1, EEIG1, HPCAL1, LIMD2, RP11-507K12.1
